Relations of Homo sapiens GNAI1 in curated interaction databases, through Pathway Commons

GNAI1 interacts with ABCA3 (BioGRID) [PMID 26186194]; ACE2 (BioGRID) [PMID 34709727]; ACKR3 (IntAct) [PMID 19380869]; ACTB (IntAct/BioGRID) [PMID 26496610]; ADCY5 (BioGRID/HPRD) [PMID 9748257]; ADGRB2 (IntAct) [PMID 28891236]; ADRA2A (HPRD) [PMID 11732925]; ADRB2 (BioGRID) [PMID 22759790]; ANLN (BioGRID) [PMID 31586073]; APBB1 (IntAct) [PMID 24284412]; AR (BioGRID) [PMID 32814769]; ARNT (BioGRID) [PMID 27684187]; ATP4A (BioGRID) [PMID 17255364]; ATP6V0A2 (BioGRID) [PMID 26186194]; BCKDK (IntAct/BioGRID) [PMID 32707033]; BCL2L1 (BioGRID) [PMID 27684187]; BSG (BioGRID) [PMID 34709727]; BTF3 (BioGRID) [PMID 33644029]; CBL (BioGRID) [PMID 36470425]; CBX1 (IntAct/BioGRID) [PMID 20360068]; CCNF (BioGRID) [PMID 33729478, 36114006]; CCR5 (HPRD) [PMID 15251452]; CD47 (HPRD) [PMID 11306274]; CD81 (IntAct/BioGRID) [PMID 30024968, 32900848]; CFTR (IntAct) [PMID 36012204].
GNAI1 interacts with CHMP4B (BioGRID) [PMID 31586073]; CLEC4D (BioGRID) [PMID 34709727]; CMKLR2 (HPRD) [PMID 14530282]; CNR1 (IntAct/BioGRID/HPRD) [PMID 11168387, 28734930]; COX15 (IntAct/BioGRID) [PMID 29128334]; CRHR1 (BioGRID/HPRD) [PMID 10598591]; CTDNEP1 (BioGRID) [PMID 26186194]; CXCR4 (IntAct/HPRD) [PMID 10506573, 19380869]; DDRGK1 (BioGRID) [PMID 26186194]; DOT1L (BioGRID) [PMID 35850772]; DPP4 (BioGRID) [PMID 34709727]; DRD2 (IntAct) [PMID 28734930]; DRD3 (HPRD) [PMID 10978845]; DRD4 (BioGRID) [PMID 22759790]; DUSP22 (BioGRID) [PMID 27432908]; DUSP6 (BioGRID) [PMID 28675297]; E2F4 (BioGRID) [PMID 35253629]; ECT2 (BioGRID) [PMID 31586073]; EGFR (BioGRID) [PMID 29520106]; EMC1 (BioGRID) [PMID 27342126]; EPOR (BioGRID/HPRD) [PMID 12538595]; ESR1 (BioGRID/HPRD) [PMID 11369763, 22230296]; EYA4 (BioGRID) [PMID 28675297]; FFAR1 (HPRD) [PMID 12629551]; FFAR2 (HPRD) [PMID 12711604].
GNAI1 interacts with FFAR3 (HPRD) [PMID 12711604]; FGFR1 (BioGRID) [PMID 29520106]; FLNA (IntAct/BioGRID) [PMID 26496610]; FURIN (BioGRID) [PMID 34709727]; GABRA1 (BioGRID) [PMID 36030824]; GLI1 (BioGRID) [PMID 26603838]; GNA11 (HPRD) [PMID 8552586]; GNA12 (HPRD) [PMID 8552586]; GNA13 (BioGRID/HPRD) [PMID 8552586, 26186194]; GNAI2 (BioGRID/HPRD) [PMID 8552586, 22939629]; GNAI3 (IntAct/BioGRID/HPRD) [PMID 8552586, 22939629, 26186194, 28514442, 33961781]; GNAO1 (IntAct/BioGRID/HPRD) [PMID 8552586, 11259487, 12711604, 26186194, 28514442, 33961781]; GNAQ (HPRD) [PMID 8552586]; GNAS (HPRD) [PMID 8552586]; GNAT3 (IntAct/BioGRID) [PMID 26186194, 28514442, 33961781]; GNB1 (IntAct/BioGRID) [PMID 16371464, 22939629, 26126266, 28514442, 29899455, 31168089 and 3 more]; GNB2 (BioGRID) [PMID 16371464]; GNB4 (IntAct/BioGRID) [PMID 16371464, 26186194, 28514442, 33961781]; GNG10 (BioGRID) [PMID 26186194, 33961781]; GNG2 (IntAct/BioGRID) [PMID 21552208, 22759790, 29899455, 31168089, 31243364, 33961781 and 1 more]; GNG3 (IntAct/BioGRID) [PMID 28514442, 33961781]; GNG4 (IntAct/BioGRID) [PMID 26186194, 28514442, 33961781]; GNG5 (IntAct/BioGRID) [PMID 26186194, 28514442, 33961781]; GNG7 (IntAct/BioGRID) [PMID 26186194, 28514442, 33961781]; GNG8 (BioGRID) [PMID 33961781].
GNAI1 interacts with GNGT1 (IntAct) [PMID 33633398]; GPR143 (BioGRID/HPRD) [PMID 10471510]; GPR50 (IntAct/BioGRID) [PMID 16778767]; GPSM1 (IntAct/BioGRID) [PMID 14530282, 26186194, 28514442, 33961781]; GPSM2 (BIND/IntAct/HPRD) [PMID 15537540]; GPSM3 (IntAct/BioGRID/HPRD) [PMID 14656218, 25416956, 32296183, 33961781]; GRM2 (IntAct) [PMID 34194039]; HASPIN (IntAct/BioGRID) [PMID 32707033]; HDAC6 (BioGRID) [PMID 35676659]; HRH4 (HPRD) [PMID 10973974]; HSPA1A (BioGRID) [PMID 32687490]; HSPA1B (BioGRID) [PMID 32687490]; HSPA7 (BioGRID) [PMID 32687490]; HTR2A (HPRD) [PMID 11916537]; IFITM3 (BioGRID) [PMID 34709727]; IGF1R (BioGRID/HPRD) [PMID 10644671]; IQCB1 (IntAct/BioGRID) [PMID 21565611]; JUN (IntAct) [PMID 25609649]; KIF14 (BioGRID) [PMID 31586073]; KIF20A (BioGRID) [PMID 31586073]; KIF23 (BioGRID) [PMID 31586073]; KLHL3 (HPRD) [PMID 11259487]; MAPT (IntAct) [PMID 35063084]; METTL14 (BioGRID) [PMID 36597993]; MMGT1 (BioGRID) [PMID 27342126].
GNAI1 interacts with MT1A (IntAct) [PMID 16778767]; MTHFR (IntAct/BioGRID) [PMID 26186194, 28514442, 33961781]; MTNR1A (IntAct/BioGRID/HPRD) [PMID 17215244, 26514267]; MTNR1B (IntAct/BioGRID/HPRD) [PMID 17215244, 26514267]; MYH9 (IntAct/BioGRID) [PMID 26496610]; MYO19 (IntAct/BioGRID) [PMID 26496610]; NCF1 (BioGRID) [PMID 16782902]; NCF2 (BioGRID) [PMID 16782902]; NGB (BioGRID/HPRD) [PMID 12860983]; NMRAL1 (BioGRID) [PMID 31796584]; NPBWR2 (BioGRID) [PMID 29520106]; NRP1 (BioGRID) [PMID 34709727]; NTSR1 (IntAct) [PMID 31243364]; NUCB1 (BioGRID) [PMID 21988832]; NUMA1 (BIND/IntAct/HPRD) [PMID 15537540]; OCRL (IntAct) [PMID 25107275]; OPRD1 (HPRD) [PMID 11259487]; OPRM1 (HPRD) [PMID 12068084]; OVOL2 (BioGRID) [PMID 35896951]; PAK5 (IntAct/BioGRID) [PMID 32707033]; PCK1 (BioGRID) [PMID 21726808]; PCP2 (IntAct/BioGRID) [PMID 32296183]; PDE3B (BioGRID) [PMID 26186194]; PDE6D (HPRD) [PMID 11980706]; PDGFRA (BioGRID) [PMID 29520106].
GNAI1 interacts with PGR (BioGRID) [PMID 16484338]; PKD1 (BioGRID) [PMID 9792824]; PPP5C (BioGRID) [PMID 29141220]; PRC1 (BioGRID) [PMID 31586073]; PRKD1 (IntAct/BioGRID) [PMID 31980649]; PSMD3 (BioGRID) [PMID 26344197]; PTEN (BioGRID) [PMID 26561776]; PTH1R (BioGRID) [PMID 16099817]; PTPRU (HPRD) [PMID 16298104]; RAD52 (BioGRID) [PMID 19338310]; RANGAP1 (IntAct/BioGRID) [PMID 21988832]; RAP1GDS1 (BioGRID) [PMID 26186194]; RASD1 (BioGRID/HPRD) [PMID 10840027]; RGS10 (BioGRID/HPRD) [PMID 9207071]; RGS12 (IntAct/BioGRID/HPRD) [PMID 11387333, 26186194, 28514442, 33961781]; RGS14 (IntAct/BioGRID/HPRD) [PMID 11387333, 11976690, 19899154, 21988832, 26186194, 28514442 and 1 more]; RGS16 (BioGRID/HPRD) [PMID 10878019]; RGS17 (IntAct/BioGRID) [PMID 25416956]; RGS18 (BioGRID/HPRD) [PMID 11955952]; RGS19 (BioGRID/HPRD) [PMID 8986788, 10364213]; RGS20 (BioGRID/HPRD) [PMID 12379657, 15488169]; RGS4 (BioGRID/HPRD) [PMID 9405622, 9660808, 22310500]; RGS5 (BioGRID) [PMID 11253162]; RGS7 (HPRD) [PMID 9572280]; RIC8A (IntAct/BioGRID/HPRD) [PMID 12509430, 21988832, 26186194, 28514442, 33961781].
GNAI1 interacts with RNF138 (BioGRID) [PMID 27684187]; S1PR1 (BioGRID/HPRD) [PMID 8626678]; S1PR2 (HPRD) [PMID 10488065]; S1PR3 (HPRD) [PMID 10488065]; S1PR4 (HPRD) [PMID 12761884]; S1PR5 (HPRD) [PMID 11069896]; SMO (IntAct/BioGRID) [PMID 31168089]; SNUPN (BioGRID) [PMID 33961781]; SSTR2 (HPRD) [PMID 7914078]; SSTR3 (HPRD) [PMID 8183236]; STK3 (IntAct/BioGRID) [PMID 32707033]; STRN (HPRD) [PMID 15569929]; SVIL (BioGRID) [PMID 12202484]; TFCP2 (BioGRID) [PMID 31501420]; THAP7 (BioGRID) [PMID 21988832]; TOP3B (BioGRID) [PMID 34709727]; TSHR (HPRD) [PMID 8552586, 9099903, 17891229]; TUBA1A (IntAct) [PMID 27291054]; TUBB3 (IntAct) [PMID 27291054]; VIPR1 (HPRD) [PMID 11981043]; WASF1 (HPRD) [PMID 16530190]; YAP1 (BioGRID) [PMID 31501420]; ZBTB18 (IntAct) [PMID 35800763]; ZDHHC5 (IntAct) [PMID 31402609]; ZFP36 (BioGRID) [PMID 22310500].
GNAI1 is in a complex with GNB1 (CORUM) [PMID 25733868]; GNB2 (CORUM) [PMID 25733868]; GNB3 (CORUM) [PMID 14734786, 25733868]; GNB4 (CORUM) [PMID 25733868]; GNB5 (CORUM) [PMID 14734786, 25733868]; GNG10 (CORUM) [PMID 25733868]; GNG11 (CORUM) [PMID 25733868]; GNG12 (CORUM) [PMID 25733868]; GNG13 (CORUM) [PMID 25733868]; GNG2 (CORUM) [PMID 25733868]; GNG3 (CORUM) [PMID 25733868]; GNG4 (CORUM) [PMID 25733868]; GNG5 (CORUM) [PMID 25733868]; GNG7 (CORUM) [PMID 25733868]; GNG8 (CORUM) [PMID 25733868]; GNGT1 (CORUM) [PMID 25733868]; GPSM2 (CORUM) [PMID 15537540, 26766442]; MTNR1A (CORUM) [PMID 20859254]; NUMA1 (CORUM) [PMID 15537540]; RGS20 (CORUM) [PMID 14762218, 20859254]; SAPCD2 (CORUM) [PMID 26766442].